histone H1K26me2 reader activity
Sus scrofa, Gene Ontology annotations

A histone reader that recognizes a histone H1 dimethylated at lysine 26.

Identifier: GO:0160268
Parent terms: is a histone H1 reader activity
Aspect: molecular function
Evidence codes: IEA electronic annotation

Genes annotated directly (1):
- CBX1 (chromobox 1): enables, IEA
